# PMC3102637-1471-2105-12-99-S2.XLSX-11 Sigpathways In AA P 0 001-Unnamed 47 TEAD1

Organism: Homo sapiens
Source: Enrichr library Rummagene transcription factors
Set type: gene sets mined from supplementary tables of open-access papers
Resource: https://rummagene.com/

Genes (10):
ADRA1B, ARHGEF12, ATP1B1, ATP4B, CACNG8, FN1, GRIN1, PLA2G2E, PLA2G5, PRKACB

Study: PMC3102637
